Organism: Homo sapiens
Source: Harmonizome dataset CTD Gene-Chemical Interactions
Set type: chemical
Association: gene-chemical associations by manual literature curation
Measurement: association by literature curation

Genes (339):
NR0B1, NFKB1, AKT1, TSLP, VDR, CCNE1, NCF2, APAF1, TNFRSF1A, MYC, CD3E, PPP2CA, PDGFB, TGM2, CHUK, CASP9, EIF4E, PRKD1, CTNNB1, GDF15, MAP1LC3B, BAD, CYP19A1, CYP1B1, IL18R1,
RB1, IL3, EGFR, POU2F1, PLD2, KCNE1, CD28, PLD1, FASLG, NOXO1, SELE, HAL, TNFSF10, NR4A1, HDC, MGMT, MAPK8IP1, MAPKAPK2, RAC1, HSD11B1, BIRC2, ADRB2, MME, SLC1A1, SHC1,
CXCR2, MAPK14, CD3G, IL2RA, MMP2, TYMP, HSPA5, PRKCD, NFATC4, RPS6KB1, GSK3B, IL1A, ARF1, ICAM1, RPS6, AHR, FOXO3, CCL3, SERPINB2, HIF1A, KCND3, RELA, CCL4, MSR1, CASP12,
PLCB2, PTK2B, PLAT, TNNI3, JUNB, VCAM1, TNFRSF4, RGS4, F3, SFTPC, NGF, SDC4, MMP14, FOSB, PRKCH, PAFAH1B1, STAT3, ALOX5, EIF4G2, CD40LG, TGFA, IL5, PCNA, DNMT1, SLC6A3,
NR1I2, CD14, TFF1, PSMB10, EEA1, LCP1, FGF2, VSNL1, AFP, HDAC5, MMP13, EGF, TIMP2, ZEB1, PPBP, EGR3, KCNJ4, CNN1, BCL2, SOD1, ARL6IP5, PRKCA, CD9, KRAS, BECN1,
GPX1, MERTK, GATA4, F2, PLAU, CD40, CXCR1, TAT, CXCL8, TNF, TNFRSF1B, HGF, OPRM1, KRT8, ITGAM, XDH, TNFAIP3, NFATC2, SMAD2, NCF1, CDKN1B, LCK, PLA2G2A, IL17RA, TFRC,
MAPK3, PTAFR, FOSL1, IL2, PTHLH, PROCR, IL4, LHB, MKI67, MAP2K4, TGFB1, NR5A2, CCL2, GSTA4, MAP2K2, PPARG, FN1, ABCC2, RPS6KA1, BCL2L1, AKR1B10, IKBKB, GJA1, NPPA, EIF4EBP1,
DIO3, CYBA, FOSL2, MAPK9, TH, IL6, GLRA1, P2RY2, CAT, NFKBIB, IGF1, SOD2, PSMC2, BSG, ATP7B, MPO, RXRA, CRP, NFATC3, ADAM17, CCL5, JUN, GJB2, SLC19A1, S100A8,
CYP2E1, FGFR2, VEGFA, TNNT2, CYCS, IL1RN, CSF2, ITGB2, ENDOG, ACE, CDH5, RAF1, CCNA2, GYPA, IL1B, CYP7B1, PARP1, HRH2, PLA2G4A, GPX4, NOS2, BAK1, REL, TSC2, IL12RB2,
PPARD, TP53, NFKBIA, PRKCI, ITGA2B, SLC38A3, NTF3, CYP1A1, SFTPD, PPARA, GSR, CDK2, PSMC6, PRKCG, HMOX1, NQO1, CCL11, TYR, CEBPB, FLT1, MUC5AC, GSK3A, IFNG, NR3C1, PTGS2,
CD36, ABCC1, SLC1A5, ERBB4, MKNK1, IL10, NFATC1, PRKCE, CD69, CREB1, CD34, PRKCQ, PTK2, SFTPB, MAP2K1, DLK1, CDKN1A, EREG, FOS, SPRR1A, CCND3, PRKCB, LRP1, SERPINE1, MAPK8,
PSMB8, GJB5, SP1, NR5A1, UHRF1, ATP7A, ARF6, SOCS3, HSPB1, HRAS, CASP3, GSTP1, IKBKG, ELK1, RAC2, SLC5A6, MMP9, ODC1, RARA, MMP1, S100A9, CREBBP, ATP2A2, E2F4, SDC1,
ESR2, EGR1, NPY, DCT, SPI1, SYNCRIP, SERPINB9, CDKN2B, CASP1, TRPV1, GAST, CAMK1, PIN1, ITGB3, BAG1, SPP1, RACK1, ESR1, CCND1, JUND, HPGD, CDC25C, CGB3, BAX, GATA1,
PPP2CB, CYP11A1, PRKCZ, CASP8, STAR, IL21, EIF4G1, ERBB2, LPL, IL12RB1, KPNB1, MMP3, APLP2, MAPK1

Set: Tetradecanoylphorbol Acetate
Link: http://ctdbase.org/detail.go?type=chem&acc=D013755
